Thyrotropin
Homo sapiens, Harmonizome dataset dbGAP Gene-Trait Associations

Set type: trait
Association: gene-trait associations curated from genetic association studies
Measurement: genetic association by data aggregation from genome-wide association and other genetic association studies

Genes (33):
PDE8B, ETV1, DPP10, BAZ2B, ANGPT1, ANGPTL6, SDK1, HEMGN, FRY, SMARCA2, LUZP2, HSPA4L, TTC21A, TMEM196, HACE1, TIFA, CADM2, ENSA, MGAT5, TTN, ANK1, SLC25A51, MED27, ZDHHC21, MAP3K7,
PYROXD2, HPS1, LAG3, NUDCD1, LNX1, C1orf54, COL15A1, PHACTR1
